Organism: Mus musculus
Source: miEAA, miRPathDB GO Biological process mature

microRNAs (3):
mmu-miR-1912-3p, mmu-miR-151-5p, mmu-miR-16-5p

microRNA set: positive regulation of ion transmembrane transport
